Organism: Caenorhabditis elegans
Source: WormEnrichr library Coexpression Predicted GO Molecular Function 2018
Set type: genes predicted for the term from their co-expression with genes already linked to it

Genes (200):
aat-5, abts-3, acr-12, acr-19, acr-2, acr-23, aex-3, aex-6, amt-3, arrd-17, avr-14, avr-15, C01C4.3, cal-2, cal-4, camt-1, cat-1, cca-1, ccb-1, cdk-14, cdkl-1, cest-19, cha-1, che-7, cho-1,
cka-2, ckk-1, ckr-2, clip-1, cmk-1, cpna-4, cpna-5, daf-37, daf-38, dat-1, deg-3, des-2, dgk-1, dlk-1, dop-1, dop-2, dop-3, dop-5, eat-4, egl-19, egl-2, egl-21, egl-23, egl-36, egl-47,
exp-2, F10E7.9, F21D12.3, F43C9.2, flp-1, flp-11, flp-18, flp-21, flp-22, flp-7, flp-9, gar-1, gar-2, gar-3, gbb-1, gbb-2, glc-3, glc-4, glr-1, glr-5, gnrr-4, gpa-14, gpa-2, gpa-3, gpa-7,
gpcp-1, gsa-1, H10E21.5, hif-1, ida-1, inx-1, ipp-5, irk-1, jnk-1, jun-1, kcc-2, kcnl-1, kcnl-2, kcnl-3, kcnl-4, kin-2, kin-29, klp-4, klu-1, klu-2, kvs-1, kvs-2, kvs-3, kvs-5, lev-1,
lgc-30, lgc-38, lgc-39, lgc-4, lgc-41, lgc-46, lgc-50, lgc-55, lgc-56, lgc-57, lgc-58, lron-14, marc-5, mec-1, mec-17, mec-2, mec-3, mec-4, mec-7, mef-2, mgl-3, mps-1, nac-3, ncx-4, npr-1,
npr-16, npr-18, npr-27, npr-28, npr-3, pag-3, pcdr-1, pde-1, pde-4, pdfr-1, pef-1, pitp-1, plc-1, ptl-1, rab-3, rab-37, rgs-2, sad-1, saeg-1, sbt-1, scd-2, seb-3, sem-4, ser-2, ser-7,
shk-1, shl-1, shw-1, slo-2, snt-1, snt-3, snt-4, snt-5, snt-7, syd-1, tag-180, tax-6, tbc-16, tbc-18, tbc-8, tig-2, tmc-1, tom-1, tpa-1, trk-1, trp-1, trp-2, twk-17, twk-29, twk-43,
twk-48, twk-7, twnk-1, tyra-2, tyra-3, ubc-17, unc-10, unc-103, unc-104, unc-13, unc-14, unc-18, unc-2, unc-25, unc-36, unc-43, unc-47, unc-49, unc-58, unc-7, unc-77, unc-8, unc-80, unc-9, Y42A5A.1

Gene list: leak channel activity (GO:0022840)
